Organism: Homo sapiens
Source: Enrichr library BioPlanet 2019
Set type: genes taking part in a curated pathway
Resource: https://tripod.nih.gov/bioplanet/

Genes (99):
ADCY1, ADCY10, ADCY2, ADCY3, ADCY4, ADCY5, ADCY6, ADCY7, ADCY8, ADCY9, ADCYAP1, AKT1, AKT2, AKT3, BAX, BCL2, CASP3, CASP9, CREB1, CREB3, CREB5, CREBBP, CXCL2, CXCR2, CYC1,
CYCS, EPHB2, FOS, GNAQ, GSK3A, GSK3B, JUN, KCNK1, KCNK10, KCNK12, KCNK13, KCNK15, KCNK16, KCNK17, KCNK18, KCNK2, KCNK3, KCNK4, KCNK5, KCNK6, KCNK7, KCNK9, KCNT1, KCNT2, KCNU1,
KCNV1, KCNV2, MAP2K1, MAP2K2, MAP2K3, MAP2K4, MAP2K5, MAP2K6, MAP3K1, MAP3K2, MAP3K3, MAP3K4, MAP3K5, MAPK8, MAPT, MYCN, NPTX1, PARP1, PLAGL1, PLCB1, PLCB2, PLCB3, PLCB4, PLCD1, PLCD3,
PLCD4, PLCE1, PLCG1, PLCG2, PLCH1, PLCH2, PLCL1, PLCL2, PLCZ1, POLR2A, POLR2C, POLR2G, POLR2J, PRKACA, PRKACB, PRKACG, PRRT2, PTPA, SHH, SMPD1, SMPD2, SMPD3, SMPD4, VIPR1

Gene set: Granule cell survival pathway
